Gene set: KSR1
Species: Homo sapiens
Database: Harmonizome dataset Pathway Commons Protein-Protein Interactions
Description: kinase suppressor of ras 1.  (NCBI Entrez Gene Database, 8844)
Link: http://www.ncbi.nlm.nih.gov/gene/8844
Set type: interacting protein
Association: protein-protein associations from low-throughput or high-throughput protein-protein interaction data
Measurement: association by data aggregation

Genes (196):
TSC2 SORBS1 SHKBP1 DENND4A ARAF MAP3K2 CDC37 CLASP2 RASAL2 CYLD RTKN BAD CDC25C PPP2R5B NADK YWHAB REEP4 FAM53C SMPD2 KIF23 PARP8 PIK3C2A VRK2 KIAA1671 EIF4E2
NAV1 EGF USP54 TP53BP2 DOCK11 PPP2R2B SRGAP2 ABLIM1 CRTC1 KLC1 RASSF8 PHLDB2 RAB11FIP2 SIPA1L3 DENND1A PPP2CA CANX KIAA0930 SMPD1 C1QBP TPD52L1 STK3 GRIP1 PLEKHA5 CEP170B
TIAM1 TBC1D22B RALGPS2 R3HDM2 AMPD2 BRAP PPFIBP1 EDC3 NCKIPSD LMO7 PAK4 LARP1 YWHAZ SAMD4A GIGYF2 KIF5B GAPVD1 KIF1B VIPAS39 RAPGEF6 VPS33B NME1 MARK1 CRTC3 KIF1C
PI4KB CALR PRKCI NELFA LSP1 TRIP11 SORBS2 NF1 SLC25A6 SH3PXD2A MAPK3 KLC4 CLASP1 TBC1D4 MARK2 SAMD4B RICTOR EPHB2 AGAP3 TANC2 MTMR12 PTPN13 TBC1D5 PDZD11 PUM1
YWHAE SFN DDX6 RABEP1 DCAF7 LSR HSP90AB1 HDAC4 MAP2K1 TSC1 BRAF YWHAQ EXO1 CBL PKP2 TTC28 SH3RF3 BLTP3B MAST3 HDAC7 BCAR1 CGN OSBPL3 GIGYF1 CEP170
HSPA4 CAMKK1 SH3RF1 PPP2CB FOXO3 ZFP36L2 HSPA1B R3HDM1 SHROOM3 CSNK1A1 IRS2 HSPA8 YWHAG MAPK1 CDK17 MTREX TBC1D1 MAP2K2 STAM MARK3 PLEKHA7 ZCCHC8 NELFB LIMA1 PPP2R5E
PFKFB2 PARD3 REEP1 LUZP1 HSP90AA1 CDC42EP1 CDK16 WNK1 AKT1S1 PPP2R5D TBC1D22A CDK18 TRIM32 BAIAP2 DENND4C EPB41L3 CYFIP2 PPP2R2A KLC2 KLC3 ARHGEF2 PTPN14 PPP2R5A PPFIA1 HDAC5
USP8 PPP2R1A AFDN NCKAP1 PRKACA VAMP8 PPM1H SMPD3 IRS4 SACK1B RAB11FIP1 SHROOM2 HGS CEP250 MAST2 YWHAH CCDC6 DMTN CRTC2 RAF1 GARRE1
